# radixin

Organism: Homo sapiens
Source: Harmonizome dataset GeneRIF Biological Term Annotations
Set type: biological term
Association: gene-biological term associations from literature-supported statements describing functions of genes
Measurement: association by literature curation

Genes (14):
- ABCC2 (ATP binding cassette subfamily C member 2)
- CD44 (CD44 molecule (IN blood group))
- EZR (ezrin)
- F2 (coagulation factor II, thrombin)
- JAK3 (Janus kinase 3)
- MIR409 (microRNA 409)
- MSN (moesin)
- NHERF2 (NHERF family PDZ scaffold protein 2)
- PLEK (pleckstrin)
- PPP1R12A (protein phosphatase 1 regulatory subunit 12A)
- RAC1 (Rac family small GTPase 1)
- RAPGEF3 (Rap guanine nucleotide exchange factor 3)
- RDX (radixin)
- RTRAF (RNA transcription, translation and transport factor)
